Organism: Homo sapiens
Source: GenCC gene-disease validity submissions

Genes (1):
- TTPA (alpha tocopherol transfer protein): strong (autosomal recessive, Labcorp Genetics (formerly Invitae)) PMID:9463307 PMID:25066259; definitive (autosomal recessive, Myriad Women's Health); supportive (autosomal recessive, Orphanet); definitive (autosomal recessive, G2P) PMID:7719340; 2 more

Disease: familial isolated deficiency of vitamin E
Identifier: MONDO:0010188
